Organism: Danio rerio
Source: FishEnrichr library Anatomy GeneRIF
Set type: genes linked to the term through PubMed papers that mention both

Genes (18):
- anos1a (anosmin 1a)
- mib1 (MIB E3 ubiquitin protein ligase 1)
- klf6a (KLF transcription factor 6a)
- arnt2 (aryl hydrocarbon receptor nuclear translocator 2)
- pdzrn3a (PDZ domain containing RING finger 3a)
- anos1b (anosmin 1b)
- kiss1ra (KISS1 receptor a)
- klf7a (KLF transcription factor 7a)
- pax6a (paired box 6a)
- shha (sonic hedgehog signaling molecule a)
- kiss1 (KiSS-1 metastasis suppressor)
- irx1b (iroquois homeobox 1b)
- otx2a (orthodenticle homeobox 2a)
- kiss2 (kisspeptin 2)
- pcdh19 (protocadherin 19)
- lhx5 (LIM homeobox 5)
- otx2b (orthodenticle homeobox 2b)
- tcf7l2 (transcription factor 7 like 2)

Gene list: ventral thalamus
